GO term: negative regulation of calcium import into the mitochondrion
Species: Macaca mulatta
Database: Gene Ontology annotations
Description: Any process that stops, prevents or reduces the frequency, rate or extent of calcium ion import into the mitochondrion.
Identifier: GO:0110099
Parent terms: is a regulation of calcium import into the mitochondrion; is a negative regulation of calcium ion transmembrane transport
Regulates: negatively regulates calcium import into the mitochondrion
Aspect: biological process
Evidence codes: IEA electronic annotation

Genes annotated directly (2):
- MCUB (mitochondrial calcium uniporter dominant negative subunit beta): involved in, IEA
- UCP2 (uncoupling protein 2): involved in, IEA
